Compounds and their targets, Probes & Drugs
Organism: Homo sapiens
Each line gives the genes, then the name.

RORC (biochemical pActivity 6.1); TGR (biochemical pActivity 5.35) -> PD231680
RORC (biochemical pActivity 6.12); KMT2A (biochemical pActivity 5.1); MEN1 (biochemical pActivity 5.1) -> PD227261
RORC (biochemical pActivity 6.15) -> PD228059
RORC (biochemical pActivity 6.15); GRIN1 (biochemical pActivity 5.49) -> L-cystine
RORC (biochemical pActivity 6.2); MAPK1 (biochemical pActivity 5.65) -> PD226879
RORC (biochemical pActivity 6.25); AMPC (biochemical pActivity 5.4); TSHR (biochemical pActivity 5.3) -> Bikinin
RORC (biochemical pActivity 6.25); ATM (biochemical pActivity 6.15) -> JNJ 63533054
RORC (biochemical pActivity 6.3); LMNA (biochemical pActivity 4.95) -> WAY-358667-A
RORC (biochemical pActivity 6.33) -> PD233849
RORC (biochemical pActivity 6.35) -> N-tert-butyl-9H-xanthene-9-carboxamide
RORC (biochemical pActivity 6.35); AMPC (biochemical pActivity 5.25); THRB (biochemical pActivity 4.45) -> PD229311
RORC (biochemical pActivity 6.35); FBA (biochemical pActivity 5.1); OPRK1 (biochemical pActivity 4.88) -> PD227220
RORC (biochemical pActivity 6.35); FTL (biochemical pActivity 4.3); KLF5 (cellular pActivity 6.98) -> PD230711
RORC (biochemical pActivity 6.35); FTL (biochemical pActivity 4.45); POLB (biochemical pActivity 4.65) -> PD231568
RORC (biochemical pActivity 6.37; cellular pActivity 8.02) -> JNJ-61803534
RORC (biochemical pActivity 6.38) -> PD228811
RORC (biochemical pActivity 6.4) -> WAY-347441
RORC (biochemical pActivity 6.4) -> PD233016
RORC (biochemical pActivity 6.4); ALDH1A1 (biochemical pActivity 4.75) -> PD228049
RORC (biochemical pActivity 6.4); KMT2A (biochemical pActivity 6.2); MEN1 (biochemical pActivity 6.2) -> PD228163
RORC (biochemical pActivity 6.45); HTT (biochemical pActivity 4.85); LMNA (biochemical pActivity 4.75) -> PD231082
RORC (biochemical pActivity 6.45); KMT2A (biochemical pActivity 5.3); MEN1 (biochemical pActivity 5.3) -> SN-38
RORC (biochemical pActivity 6.5) -> WAY-359465
RORC (biochemical pActivity 6.5); FTL (biochemical pActivity 4.65) -> PD231670
RORC (biochemical pActivity 6.5); P2RX4 (antagonist; biochemical pActivity 5.5; cellular pActivity 6.18); POLB (biochemical pActivity 4.05) -> BX430
RORC (biochemical pActivity 6.55) -> ANISOMYCIN
RORC (biochemical pActivity 6.55) -> PD230117
RORC (biochemical pActivity 6.55); FBA (biochemical pActivity 4.95) -> PD231905
RORC (biochemical pActivity 6.55); TGR (biochemical pActivity 4.4) -> PD231709
RORC (biochemical pActivity 6.6); KMT2A (biochemical pActivity 4.55); MEN1 (biochemical pActivity 4.55) -> PD230732
RORC (biochemical pActivity 6.62); KMT2A (biochemical pActivity 5.5); MEN1 (biochemical pActivity 5.5) -> Nonactin
RORC (biochemical pActivity 6.7) -> PD229377
RORC (biochemical pActivity 6.7) -> PD232410
RORC (biochemical pActivity 6.75) -> PD229697
RORC (biochemical pActivity 6.75); AMPC (biochemical pActivity 6.5) -> PD231531
RORC (biochemical pActivity 6.75); HPGD (biochemical pActivity 4.85) -> PD233579
RORC (biochemical pActivity 6.82); RORB (biochemical pActivity 6.02) -> US9598431, 5
RORC (biochemical pActivity 6.85); AMPC (biochemical pActivity 6.2); ALDH1A1 (biochemical pActivity 4.85) -> PD232210
RORC (biochemical pActivity 6.89; cellular pActivity 7.29) -> RORγt Inverse agonist 10
RORC (biochemical pActivity 6.9); LMNA (biochemical pActivity 4.65); KDM4E (biochemical pActivity 4.4) -> PD229198
